# SIN3-ING1b complex I

Organism: Homo sapiens
Source: Harmonizome dataset CORUM Protein Complexes
Set type: protein complex
Association: protein-protein complex associations from curated complexes
Measurement: association by literature curation

Genes (9):
ARID4B, HDAC1, HDAC2, ING1, RBBP4, RBBP7, SAP18, SAP30, SIN3A

Link: http://mips.helmholtz-muenchen.de/genre/proj/corum/complexdetails.html?id=738
